PHYTOESTROGEN
Homo sapiens, DGIdb

Targets (4):
- CYP19A1 (cytochrome P450 family 19 subfamily A member 1): NCI
- EPHA8 (EPH receptor A8): NCI
- BRCA1 (BRCA1 DNA repair associated): NCI
- LDLR (low density lipoprotein receptor): NCI
